Organism: Homo sapiens
Source: Harmonizome dataset Pathway Commons Protein-Protein Interactions
Set type: interacting protein
Association: protein-protein associations from low-throughput or high-throughput protein-protein interaction data
Measurement: association by data aggregation

Genes (332):
ABCD3 ACAD11 ACTB ACTN1 ACTN3 ACTR3 AKAP11 AKAP9 AKT1S1 AMOT AMOTL1 ANAPC1 ANAPC5 ANKFY1 ANKS1A AP2A1 ARAF ARPC2 ASB2 ATAD3B ATG2A BICD1 BMAL1 BRAF BRD8
CCAR1 CCDC106 CCDC85C CCNA2 CCP110 CDC16 CDC25C CDC5L CDKN2A CEP152 CEP192 CEP250 CEP72 CEP85 CGN CHM CLASP2 CLCF1 CNN1 CNTROB COPB2 COPG2 CPAP CPSF6 CPT1A
CPVL CREBBP CSPP1 CTBP2 CTNNB1 CTTN CWC15 CWC27 CYLD DCAF7 DDB1 DDX39A DDX3X DDX41 DDX50 DENND4A DLGAP4 DNTTIP1 DYNLL1 DYRK1B ECPAS EDC3 EDC4 EEF1A2 EIF4ENIF1
ENAH ENTR1 EP300 EP400 EPB41L5 ESR1 ESR2 FAM117A FAM117B FAM120A FAM53C FIP1L1 FLG FLNB FLNC FMR1 FOXK1 FOXO3 FTSJ3 FUBP3 GBF1 GFAP GIGYF1 GLCCI1 GNB3
GNL2 GNL3 GOLGA3 GOLGA4 GRIP1 GSN GSPT1 GTF3C1 GTF3C4 GTF3C5 GTPBP4 H1-2 HCFC1 HCFC2 HDAC7 HEATR4 HP1BP3 HR HSPA6 HSPA8 HTATSF1 INPP5F JCAD KAT8 KATNAL2
KHDRBS1 KIAA0232 KIAA1549 KIAA1671 KIRREL1 KRI1 LAD1 LARP1 LAS1L LATS1 LATS2 LIMD1 LIN7C LONP1 LRRC1 LRRC59 LYAR LZTS2 MAGI1 MARK3 MED1 MED12 MED13 MED14 MED16
MED17 MED23 MED24 MED27 MED4 MIDEAS MIPOL1 MOB1A MPDZ MPHOSPH9 MRPL44 MRPL45 MRPS15 MRPS2 MRPS21 MRPS22 MRPS27 MRPS31 MRPS5 MRPS9 MSL3 MTA2 MYBBP1A MYL6 MYLK2
MYO1C MYO3B NAT10 NBPF8 NCBP1 NCKAP5L NCOA3 NIN NINL NME7 NOP56 NOTCH1 NOTCH2 NRIP1 NUP205 OFD1 ORC5 PABPC1L PABPC3 PABPC5 PAK4 PALS1 PARD3 PATJ PBRM1
PDZD11 PELP1 PES1 PHLDB2 PI4KB PIK3R4 PKP3 PKP4 PLEKHA1 PLEKHA5 PLEKHA7 PLEKHG1 PPP1R13B PPP1R3F PRDX3 PRDX4 PREPL PRKACA PRKAR1A PRKDC PRKRA PROSER2 PRPF31 PRPH PRRC2C
PSMD1 PTCD3 PTGES3 PTPN13 PTPN14 RACK1 RADIL RAF1 RALGPS2 RALY RB1 RBL1 RBL2 RBM10 RBM14 RBM15 RBM25 RBM43 RBM47 RBMXL2 RMDN3 RNF169 RPF2 RPL13AP3 RPL17
RPL18A RPL23 RPL23A RPL29 RPL32 RPL36 RPL36AL RPL3L RPL7 RPL7A RPLP0 RPS11 RPS13 RPS16 RPS18 RPS24 RPS25 RPS26 RPS27L RPS3 RPS4X RPS4Y1 RPS6 RPS7 RPS9
RRBP1 RRP12 RTCB SCN1A SEC16A SERBP1 SF3A1 SF3B3 SIN3A SIPA1L1 SIPA1L3 SKI SLC7A6 SMARCA5 SMARCC2 SMC1A SMN2 SMTN SND1 SORBS1 SPICE1 SPRR1B SRSF2 SRSF5 SSR1
SSX2IP STXBP4 SYNGAP1 TAF15 TBK1 TBKBP1 TCHP TCOF1 TECR TEX10 TGM2 THOC6 TJP1 TJP2 TNRC6B TOGARAM1 TP53BP2 TRIM24 TROAP TSC2 UBC USP11 USP54 USP8 VIM
WDR18 WDR6 WDR62 YWHAB YWHAE YWHAZ ZNF516

Gene set: SIPA1L2
signal-induced proliferation-associated 1 like 2.  (NCBI Entrez Gene Database, 57568)
Link: http://www.ncbi.nlm.nih.gov/gene/57568
